Gene set: acute lymphoblastic leukemia cell
Species: Homo sapiens
Database: Harmonizome dataset TISSUES Experimental Tissue Protein Expression Evidence Scores
Description: Lymphocytic leukemia cell that is marked by an abnormal increase in the number of lymphoblasts, that is characterized by rapid onset and progression of symptoms which include fever, anemia, pallor, fatigue, appetite loss, bleeding, thrombocytopenia, granulocytopenia, bone and joint pain, and enlargement of the lymph nodes, liver, and spleen, and that occurs chiefly during childhood. (BRENDA Tissue and Enzyme Source Ontology, BTO_0000731)
Set type: tissue
Association: protein-tissue associations by integrating evidence from experimental studies
Measurement: association by data aggregation

Genes (85):
RPL30, ARHGDIB, RPL36A, EEF2, RPS13, RPS11, RPS16, RPS15, RPS19, TMA7, LDHA, RPL41, RPL27A, RPLP2, RPLP1, RPLP0, NUP210L, PCLAF, RPS15A, NPM1, RPS18, TMSB4XP8, RPS5, RPS9, RPS8,
RPL28, RPL24, RPL27, RPL23, TPT1, RPS6, RPS7, SLC25A5, RPL14, RPL11, RPL19, PLEKHA7, FAU, HNRNPA2B1, CCND3, RPS27A, RPL10A, RPL32, CALM2, RPS23, RPS21, RPS28, RPS29, TMSB4X, RPL8,
RPL9, RPL6, RPS25, RPS24, ANP32B, RPL17P9, RPL18A, SNRPD2, TRBC1, TRBC2, YBX1, UBA52, RPL37A, RPL4, RPL5, CHCHD2P9, EEF1B2, RBFOX2, RPL37, EIF1, RPS3A, KIF23, RPL39, EIF3L, LONP1,
NONO, NOP53, RACK1, B2M, H3-5, H2AZ1, TMSB10, UBB, UBC, RPL34
